Organism: Mus musculus
Source: Enrichr library MGI Mammalian Phenotype 2017
Set type: genes associated with a phenotype

Genes (9):
Brinp1, Gdf11, Llgl1, Lrrk2, Psen1, Rbl1, THUMPD3-AS1, TP53BP2, Zbtb18

Gene list: MP:0004980 increased neuronal precursor cell number
